Organism: Mus musculus
Source: miEAA, miRPathDB GO Biological process mature

microRNAs (9):
mmu-miR-532-5p, mmu-miR-582-5p, mmu-miR-135a-5p, mmu-miR-135b-5p, mmu-miR-23a-3p, mmu-miR-23b-3p, mmu-miR-449b, mmu-miR-449c-5p, mmu-miR-511-5p

microRNA set: regulation of epithelial cell differentiation
